microRNA family (representative): cel-miR-232
Species: Caenorhabditis elegans
Database: TargetScan Worm 6.2
Method: predicted from conserved seed matches in 3' UTRs; 8mer sites are usually the strongest, then 7mer-m8 and 7mer-A1

Predicted targets with a conserved site (298):
ugtp-1, hpx-2, plst-1, him-1, rnf-121, ztf-6, Hexokinases, ccr-4, cutl-13, ZK131.11, F23F1.6, ret-1, hlb-1, rpn-6.1, unc-11, emb-8, ZK829.7, mua-3, gex-3, sre-3, lin-29, rfip-1, unc-73, F47F2.1, thrombospondin-like,
hecd-1, epg-8, sys-1, mbr-1, clc-6, coq-1, C14H10.2, M01B12.4, ogt-1, ccch-1, npr-2, gcy-23, trpp-9, kcc-1, rnf-145, ngat-1, mpz-1, F49E10.2, mnr-1, noca-2, jac-1, K05B2.2, cdka-1, mca-3, crml-1,
rskn-2, gpcp-2, slc-17.9, F10E7.11, daam-1, mop-25.1, mtpn-1, nstp-4, gly-3, lgg-2, zfp-1, Y55F3AM.13, let-19, frm-3, lsy-22, ints-11, larp-5, sel-8, psme-4, W02H5.1, mdt-26, gly-5, tag-123, dhhc-9, phospholipase,
acp-7, patr-1, vab-9, ncx-2, dagl-2, mafr-1, rabs-5, paqr-1, anat-1, ten-1, F01G12.6, atf-6, slc-36.1, M106.3, egl-27, unc-7, try-3, lat-1, lin-14, dgn-1, tgn-38, mct-4, ZC250.4, man(9)-alpha-mannosidase, ZK6.6,
ZC239.13, sqv-4, srsx-27, cal-5, tram-1, ZK563.2, mua-6, C46F11.5, set-17, noca-1, dbt-1, R13H4.2, rgs-5, ceh-38, dyn-1, unc-76, daf-12, mtm-5, phosphofructokinase, mig-2, C06A6.2, tag-273, kvs-1, hsb-1, mom-2,
T24B8.7, alg-1, nssp-61, F20G2.6, F36D4.5, sup-12, xpg-1, C03A3.2, cerk-1, nhr-41, T19H5.4, soc-2, acs-13, vab-1, sek-1, dars-1, ctbp-1, wip-1, T03G6.3, hrg-13, bca-2, ced-5, puf-8, gcy-31, phosphatase,
tmem-184, skat-1, cth-2, C38H2.2, rib-2, K01A11.1, R09H10.7, unc-14, txdc-9, tomm-40, zipt-9, teg-1, asfl-1, cpna-4, nhr-25, egl-18, cebp-1, rimb-1, dnj-5, unc-57, C34B4.2, sec-62, F49E2.5, C15C8.4, bcat-1,
T15B7.1, enpl-1, C15H9.9, T20F10.5, nfi-1, nop-1, osta-2, smk-1, C05E11.3, T19A5.3, T22D1.3, T09B4.5, mbk-2, aqp-6, rmd-2, dpy-23, letm-1, wrt-6, egl-10, Y4C6B.1, T10H10.2, serp-1.1, F54D1.6, pab-2, T18D3.9,
mig-15, ubc-3, amt-3, ptrn-1, lpin-1, bckd-1B, col-146, gly-7, F35D2.3, dsh-1, best-24, F30F8.10, ajm-1, myrf-1, epg-9, elks-1, npr-16, unc-115, nlf-1, F13H10.5, R12B2.3, hacl-1, mup-2, puf-9, alr-1,
M60.6, lrk-1, par-1, gcy-29, maco-1, F57A8.1, unc-16, nhr-40, mgrn-1, wrk-1, egl-21, glit-1, hum-6, F26F12.3, acl-4, F41H10.4, F32B5.6, egg-6, cdc-25.1, ncr-1, bltp-2, dep-1, F55A11.1, gpap-1, chn-1,
ipla-2, C24A11.1, aff-1, Y55B1AR.2, daf-19, T14G8.3, slc-25A10, rme-1, F33C8.4, lim-7, attf-2, acl-3, unc-32, pcyt-1, inx-1, dnj-13, plp-2, ketn-1, dpy-11, F32D8.15, coel-1, crld-1, mec-8, B0286.1, F45D3.2,
nstp-10, tbc-12, F56D5.9, max-2, T14B4.3, bmy-1, calu-1, gei-13, nucb-1, apa-2, gnrr-2, rga-1, strt-7, unc-18, top-1, C48B4.13, inx-5, ima-3, cpg-2, ceh-18, F11A10.6, plp-1, hrg-14
